Organism: Rattus norvegicus
Source: MSigDB C2, Enrichment Map gene sets
Note: members projected from human orthologs

Genes (30):
- Abi1 (abl-interactor 1)
- Adam28 (ADAM metallopeptidase domain 28)
- Arf6 (ARF GTPase 6)
- Bcar1 (BCAR1 scaffold protein, Cas family member)
- Cd14 (CD14 molecule)
- Cd81 (Cd81 molecule)
- Crk (CRK proto-oncogene, adaptor protein)
- Fn1 (fibronectin 1)
- Git1 (GIT ArfGAP 1)
- Igsf8 (immunoglobulin superfamily, member 8)
- Itga4 (integrin subunit alpha 4)
- Itgb1 (integrin subunit beta 1)
- Jam2 (junctional adhesion molecule 2)
- Jaml (junction adhesion molecule like)
- Mdk (midkine)
- Myh2 (myosin heavy chain 2)
- Prkaca (protein kinase cAMP-activated catalytic subunit alpha)
- Prkacb (protein kinase cAMP-activated catalytic subunit beta)
- Prkar1b (protein kinase cAMP-dependent type I regulatory subunit beta)
- Ptk2 (protein tyrosine kinase 2)
- Ptk2b (protein tyrosine kinase 2 beta)
- Ptpra (protein tyrosine phosphatase, receptor type, A)
- Pxn (paxillin)
- Rac1 (Rac family small GTPase 1)
- Spp1 (secreted phosphoprotein 1)
- Src (SRC proto-oncogene, non-receptor tyrosine kinase)
- Thbs2 (thrombospondin 2)
- Tln1 (talin 1)
- Vcam1 (vascular cell adhesion molecule 1)
- Ywhaz (tyrosine 3-monooxygenase/tryptophan 5-monooxygenase activation protein, zeta)

Pathway: PID_INTEGRIN_A4B1_PATHWAY
